GO term: embryonic hindgut morphogenesis
Species: Xenopus laevis
Database: Gene Ontology annotations
Description: The process in which the anatomical structures of the hindgut are generated and organized, during the embryonic phase.
Identifier: GO:0048619
Parent terms: is a embryonic morphogenesis; part of hindgut morphogenesis
Aspect: biological process
Evidence codes: IMP mutant phenotype

Genes annotated directly (3):
- sfrp5.L (secreted frizzled-related protein 5 L homeolog): acts upstream of or within, IMP PMID:18981481
- dkk1.L (dickkopf WNT signaling pathway inhibitor 1 L homeolog): acts upstream of or within, IMP PMID:18981481
- dvl2.L (dishevelled segment polarity protein 2 L homeolog): acts upstream of or within, IMP PMID:18981481
